hyaluronoglucuronidase activity
Rattus norvegicus, Gene Ontology annotations

Catalysis of the random hydrolysis of 1,3-linkages between beta-D-glucuronate and N-acetyl-D-glucosamine residues in hyaluronate.

Identifier: GO:0033906
Parent terms: is a glucuronidase activity
Aspect: molecular function
Evidence codes: IBA biological aspect of ancestor; IDA direct assay; ISO sequence orthology

Genes annotated directly (2):
- Hyal2 (hyaluronidase 2): enables, IDA (occurs in renal cortex interstitium) PMID:19635555; IBA; ISO
- Hyal3 (hyaluronidase 3): enables, ISO
